Set: PMC7985311-41598 2021 85930 MOESM6 ESM.xls-Top 5 Up And Down miR-Unnamed 6
Species: Homo sapiens
Database: Enrichr library Rummagene signatures
Study: PMC7985311
Set type: gene sets mined from supplementary tables of open-access papers
Resource: https://rummagene.com/

Labelled up (12):
- AKT2 (AKT serine/threonine kinase 2)
- ID1 (inhibitor of DNA binding 1)
- KRAS (KRas proto-oncogene, GTPase)
- MAPK1 (mitogen-activated protein kinase 1)
- NRAS (NRAS proto-oncogene, GTPase)
- PIK3CD (phosphatidylinositol-4,5-bisphosphate 3-kinase catalytic subunit delta)
- PTEN (phosphatase and tensin homolog)
- RALB (RAS like proto-oncogene B)
- RAP1B (RAP1B, member of RAS oncogene family)
- RAP1BL (RAP1B like (pseudogene))
- RAP2B (RAP2B, member of RAS oncogene family)
- TP53 (tumor protein p53)
